cellular response to increased oxygen levels
Saccharomyces cerevisiae S288C, Gene Ontology annotations

Any process that results in a change in state or activity of a cell (in terms of movement, secretion, enzyme production, gene expression, etc.) as a result of a stimulus reflecting an increase in the level of oxygen.

Identifier: GO:0036295
Synonyms: cellular response to raised oxygen levels
Parent terms: is a response to increased oxygen levels; is a cellular response to oxygen levels
Aspect: biological process
Evidence codes: IMP mutant phenotype

Genes annotated directly (1):
- ROX1 (Rox1p): involved in, IMP PMID:10446242; IMP PMID:10487921; IMP PMID:12051835; IMP PMID:12095998; 6 more
